# ZNF28 (zinc finger protein 28)

Organism: Homo sapiens
Source: ChEA3 tissue library, heart
Content: genes co-expressed with the factor in samples of this tissue

Co-expressed genes (300):
WRN, EDRF1, ZNF525, ZNF845, ZNF701, ACVR2A, MIER3, ZNF614, DHX57, STXBP4, ZBTB35, ZNF625, ZMYM4, ERCC8, ZDHHC20, API5, ZNF549, TAF1A, MFAP3, ZNF578, USP6NL, ZNF273, GPATCH2L, ZNF551, ZNF761,
MTERF1, METTL6, MCM9, ZSCAN12, CEP152, PHLPP2, CREB1, LSM11, WDR89, ZNF876P, ZNF322, ZNF702P, C21orf91, SLC25A15, CCDC18, ZNF816, SPTY2D1, UHRF2, TULP4, TTF2, ZNF140, ZBTB1, THAP9, HAUS2, CDC14A,
MCPH1, ZNF519, ZNF268, ZNF737, USP3, ZNF627, NANP, NSUN3, ANKEF1, TMEM260, YAP1, RNF2, CCDC171, ZNF829, CNOT10, NRIP1, PUS7L, ABRAXAS1, ZNF613, ZNF543, C5orf34, GNPNAT1, SLC35A3, NVL, KIF27,
ZNF490, ZNF836, RASGRP1, KNOP1, ZNF470, OBI1, ERCC6L2, DMXL2, HSPA14, ZNF141, ZKSCAN7, FAM227A, ZNF256, ZNF14, ZNF254, ZNF286A, NOL10, ZNF107, CTD-2331H12.8, ZKSCAN2, ZNF778, ZNF773, E2F5, CDC40, ZNF780A,
STX6, ASXL3, CSNK2A1, ZCCHC7, ZNF433, BTBD3, DNAH14, SASS6, NCAPD3, TMF1, RBM4B, RPL7L1, ALG10, POLR1E, RAB11FIP2, ZNF790, HAUS6, MED6, CHST6, SUZ12P1, FAM86DP, LRRC37A17P, DYRK2, H2BC12, TTC5,
DCTN5, PARG, SLC38A9, ZNF443, KRABD5, ZNF721, RP11-1023L17.1, ZNF43, ZNF788P, PPFIA1, GNB4, NBPF1, ZNF569, UNC119B, HNRNPU, ZC3H12B, EIF2AK3, ZFP82, CEP170, THUMPD3, ZNF286B, ZNF708, EAF1, HEATR3, CSNK1G1,
NBPF12, USP10, AC011043.1, ZNF623, DONSON, FAM149B1, ZNF600, SIAH1, EIF4B, DFFA, DTWD1, WDR70, LL22NC03-80A10.6, SHQ1, ZNF154, SLC25A24, STAM, CENPN, ATF2, ZSCAN32, ZNF225, CCDC148, TMEM33, DNAI4, NSD3,
ELOA, SMAD1, ZNF595, ZNF232, DTNB, SGO1, RSRC1, STIM2, GSTCD, ZNF321P, RP11-488L18.4, IFT70B, PRR4, ZNF480, TCTN2, FAR2, DET1, BEND3, PIK3C3, PDP2, RLF, ZNF850, MDM2, CLUHP3, ZNF805,
CTTNBP2NL, RP11-226E21.4, ZNF749, STX17, CCDC88A, BMS1, HDX, TTC21B, SYT16, NBPF3, XYLB, CCNC, SETMAR, GALNT7, TLK2, ZNF718, SMAD5, RP11-15H20.8, GABPB1, ZNF260, RIC1, ZSCAN29, ZNF678, RP11-98J23.2, TMEM167A,
LRRC37B, SPIN4, MYCL, NARS2, SHLD2, ANKRD6, ZNF573, ZNF616, CHMP1B2P, CFAP91, ROCK1, PRIM2, ANGEL2, LRRC8B, ZRANB1, IFT38, ZNF558, ZNF22, ALOX12P2, LCORL, RAD50, ANKRD18EP, FBXW8, ZNF529, TAOK1,
PFN1P2, CDK14, WWOX, IFT70A, LRRC37BP1, MIS12, ZNF518A, TMSB15B, LRRC58, DNMBP, MYB, CTD-2116N17.1, RPP38, TMEM132B, TRIM37, DFFB, OIP5, FAM86B1, CUL5, EHBP1, LRP6, ZNF776, ZNF615, WARS2, ZNF552,
KRIT1, PRDM4, TIAM2, CECR7, TRIM17, BCR, LMBR1, ZNF426, ZNF304, FAM216A, LARS1, ZIK1, EBPL, PEX1, ZNF416, NCBP3, ZNF33B, CSNK1A1, ANKFY1, UBE2Q2P2, BRI3BP, SMARCAD1, SUGT1, EFCAB3, HLA-L
